decreased response to stress-induced hyperthermia
Rattus norvegicus, Rat Genome Database, Mammalian Phenotype annotations

reduction or absence of the expected increase in core body termperature in response to stress or anticipatory anxiety

Identifier: MP:0010167
Synonyms: decreased SIH response
Parent terms: is a abnormal response to stress-induced hyperthermia

Genes whose perturbation gives this phenotype (1):
- Dpp4 (dipeptidylpeptidase 4): PMID:19327106
